# abnormal circulating triiodothyronine level

Organism: Mus musculus (genes given as human orthologs)
Source: Harmonizome dataset MPO Gene-Phenotype Associations
Set type: phenotype
Association: gene-phenotype associations from phenotyping studies of knockout mice
Measurement: association by various assays depending on phenotype

anomaly in the amount of a thyroid hormone present in the blood that regulates growth and development, controls some metabolic processes and body temperature, and negatively regulates secretion of thyrotropin by the pituitary gland (Mammalian Phenotype Ontology, MP_0005476)

Genes (23):
- SLC16A2 (solute carrier family 16 member 2)
- THRA (thyroid hormone receptor alpha)
- THRB (thyroid hormone receptor beta)
- TTR (transthyretin)
- VIPR2 (vasoactive intestinal peptide receptor 2)
- UCP1 (uncoupling protein 1)
- PAX8 (paired box 8)
- AGRP (agouti related neuropeptide)
- MED1 (mediator complex subunit 1)
- ITPRID2 (ITPR interacting domain containing 2)
- TSHR (thyroid stimulating hormone receptor)
- TG (thyroglobulin)
- FRK (fyn related Src family tyrosine kinase)
- CRYM (crystallin mu)
- NCOA1 (nuclear receptor coactivator 1)
- EDN2 (endothelin 2)
- GHR (growth hormone receptor)
- DIO1 (iodothyronine deiodinase 1)
- DIO3 (iodothyronine deiodinase 3)
- ARRDC3 (arrestin domain containing 3)
- CPE (carboxypeptidase E)
- NCOR1 (nuclear receptor corepressor 1)
- GPD2 (glycerol-3-phosphate dehydrogenase 2)

Link: http://www.informatics.jax.org/searches/Phat.cgi?id=MP:0005476
